GO term: peroxisome proliferator activated receptor binding
Species: Mus musculus
Database: Gene Ontology annotations
Description: Binding to a peroxisome proliferator activated receptor, alpha, beta or gamma.
Identifier: GO:0042975
Synonyms: PPAR binding
Parent terms: is a signaling receptor binding
Aspect: molecular function
Evidence codes: IBA biological aspect of ancestor; IDA direct assay; IEA electronic annotation; IPI physical interaction; ISO sequence orthology; ISS sequence or structural similarity

Genes annotated directly (10):
- Asxl1 (ASXL transcriptional regulator 1): enables, IDA PMID:21047783; IBA
- Asxl2 (ASXL transcriptional regulator 2): enables, ISS; IBA; ISO
- Asxl3 (ASXL transcriptional regulator 3): enables, IBA
- Hmga1 (high mobility group AT-hook 1): enables, ISS; ISO
- Lpin1 (lipin 1): enables, IPI with Ppara PMID:16950137
- Mdm2 (MDM2 proto-oncogene): enables, ISO; IEA
- Med1 (mediator complex subunit 1): enables, ISO; IEA
- Nr0b2 (nuclear receptor subfamily 0, group B, member 2): enables, ISO; IEA
- Prmt2 (protein arginine N-methyltransferase 2): enables, ISS; ISO
- Tacc1 (transforming, acidic coiled-coil containing protein 1): enables, IDA PMID:20078863; ISO

Genes annotated directly: enables, ISO (11):
Dut Ep300 Nfatc4 Ncoa6 Rpl11 Ncor1 Ncoa3 Ikbkg Crebbp Ppargc1a Esr2
